seminal vesicle
Mus musculus, Alliance of Genome Resources curated wild-type expression

The seminal vesicle (sv) (syn: vesicular gland, vesicular seminalis) (TS:24-TS:28). By E16.5 circulating androgens have initiated seminal vesicle formation in the male, and paired seminal vesicle buds develop from the nephric ducts close to where they have fused with the epithelium of the pelvic urethra of male, at the verumontanum (which develops from the urogenital sinus ridge).  Comprised of epithelium, lamina propria, muscle and surrounded by serosa of seminal vesicle. Also contains vasculature (TS:24-TS:28) and nerves are seen from birth (TS:27). Connected to the dorsal anterior pelvic urethra via the ejaculatory duct. Seminal vesicle epithelium is marked by Wnt9b at E17 and seminal vesicle mesenchyme and smooth muscle are marked by Crabp1 at E17 (Abler et al, 2011). Develops from the nephric ducts.

Identifier: EMAPA:19180
Synonyms: vesicular gland
Parent terms: is a male accessory gland; part of male reproductive system; part of lower urogenital tract of male
Child terms with annotated genes: epithelium of seminal vesicle (76); muscle of seminal vesicle (49); serosa of seminal vesicle (4); vasculature of seminal vesicle (18); lamina propria of seminal vesicle (41)
Aspect: anatomical structure

Genes expressed here (481):
- Aard: (TS28, knock-in reporter) PMID:24194600
- Rnf10: (TS28, knock-in reporter) PMID:24194600
- Ube2e2: (TS28, knock-in reporter) PMID:24194600
- Txnl1: (TS28, RNA in situ) PMID:16438969
- Tm4sf4: (TS28, knock-in reporter) PMID:24194600
- Lef1: (TS25, RNA in situ); (TS28, RNA in situ); 1 more
- Rspo3: (TS28, RNA in situ); (TS25, RNA in situ)
- Etv1: (TS25, RNA in situ)
- Nkx3-1: (TS28, northern) PMID:9142502; (TS25, RNA in situ); 1 more
- Wnt7b: (TS25, RNA in situ); (TS28, RNA in situ)
- Htr2b: (TS28, RT-PCR)
- Lypd6: (TS28, knock-in reporter) PMID:24194600
- Celsr2: (TS28, RT-PCR)
- Fzd10: (TS28, RT-PCR)
- Klf14: (TS28, knock-in reporter) PMID:24194600
- Krt14 (keratin 14): (TS28, knock-in reporter) PMID:24194600
- Hoxb7: (TS28, northern) PMID:1983116
- Clca2: (TS28, RT-PCR)
- Adra2a: (TS28, knock-in reporter) PMID:24194600
- Galp: (TS28, knock-in reporter) PMID:24194600
- Hcrtr1: (TS28, RT-PCR)
- Dpm3: (TS28, knock-in reporter) PMID:24194600
- Rbp4: (TS28, knock-in reporter) PMID:24194600
- Shisa4: (TS28, knock-in reporter) PMID:24194600
- Pfkfb4: (TS28, knock-in reporter) PMID:24194600
- Efemp2: (TS28, RT-PCR); (TS28, knock-in reporter)
- Lrrc8a: (TS28, knock-in reporter) PMID:24194600
- Vps39: (TS28, knock-in reporter) PMID:24194600
- Lmbr1: (TS28, RT-PCR)
- Map3k8: (TS28, knock-in reporter) PMID:24194600
- Gabra4: (TS28, RT-PCR)
- Trpc6: (TS28, knock-in reporter) PMID:24194600
- Ctsc: (TS28, RT-PCR)
- Lum: (TS28, knock-in reporter) PMID:24194600
- Wnt9b: (TS25, RNA in situ); (TS28, RNA in situ)
- Ppp4r2: (TS28, knock-in reporter) PMID:24194600
- Edn2: (TS28, knock-in reporter) PMID:24194600
- Fbxl22: (TS28, knock-in reporter) PMID:24194600
- Grk5: (TS28, RT-PCR); (TS28, knock-in reporter) PMID:24194600
- Unc13b: (TS28, knock-in reporter) PMID:24194600
- F13a1: (TS28, knock-in reporter) PMID:24194600
- H3f3b: (TS28, knock-in reporter) PMID:24194600
- Ptpro: (TS28, RT-PCR)
- Ccr7: (TS28, RT-PCR)
- Pum2: (TS28, knock-in reporter) PMID:24194600
- Ptprs: (TS28, knock-in reporter) PMID:24194600
- Dnmt3b: (TS28, RNA in situ); (TS28, RNA in situ) PMID:23920106; 3 more
- Aicda (activation-induced cytidine deaminase): (TS25, RNA in situ) PMID:23920106; (TS28, RNA in situ) PMID:23920106
- Fgfr2: (TS24, RNA in situ) PMID:7655084
- Ica1: (TS28, knock-in reporter) PMID:24194600
- Wnt1: (TS25, RNA in situ)
- Gabra3 (gamma-aminobutyric acid type A receptor subunit alpha 3): (TS28, RT-PCR)
- Msx1: (TS25, RNA in situ)
- Gpr19: (TS28, RT-PCR); (TS28, knock-in reporter)
- B3galnt1: (TS28, RT-PCR)
- Lama4: (TS28, knock-in reporter) PMID:24194600
- Ncoa5: (TS28, knock-in reporter) PMID:24194600
- Cdk6: (TS28, knock-in reporter) PMID:24194600
- Smarcd2 (SWI/SNF related BAF chromatin remodeling complex subunit D2): (TS28, knock-in reporter) PMID:24194600
- Slc7a8: (TS28, RT-PCR)
- B3galt2: (TS28, RT-PCR)
- Ror1: (TS25, RNA in situ)
- Hoxa13: (TS27, RT-PCR) PMID:10210434; (TS25, RT-PCR) PMID:10210434; 1 more
- Adgre1: (TS25, RNA in situ)
- Tgm3 (transglutaminase 3, E polypeptide): (TS28, knock-in reporter) PMID:24194600
- Erf: (TS28, knock-in reporter) PMID:24194600
- Supv3l1: (TS28, knock-in reporter) PMID:19937380
- Coro1a: (TS28, knock-in reporter) PMID:24194600
- Cer1: (TS28, RT-PCR)
- Kcna1 (potassium voltage-gated channel, shaker-related subfamily, member 1): (TS28, knock-in reporter) PMID:24194600
- Capn7: (TS28, RT-PCR)
- Npsr1: (TS28, knock-in reporter) PMID:24194600
- Mbd6: (TS28, knock-in reporter) PMID:24194600
- Fzd7: (TS25, RNA in situ)
- Slc35b4: (TS28, knock-in reporter) PMID:24194600
- Cd2bp2: (TS28, western) PMID:26082520; (TS28, RT-PCR) PMID:26082520
- Bambi: (TS28, knock-in reporter) PMID:24194600
- Apobec3: (TS28, RNA in situ) PMID:23920106; (TS25, RNA in situ) PMID:23920106
- B3gnt2: (TS28, RT-PCR)
- Ccdc141: (TS28, knock-in reporter) PMID:24194600
- Ackr4: (TS28, RT-PCR)
- Rnf31: (TS28, knock-in reporter) PMID:24194600
- Blm: (TS28, northern) PMID:9808625
- Cdkn1a: (TS28, knock-in reporter) PMID:24194600
- Slc39a7: (TS28, knock-in reporter) PMID:24194600
- Wars1: (TS28, knock-in reporter) PMID:24194600
- Plin4: (TS28, knock-in reporter) PMID:24194600
- Ddrgk1 (DDRGK domain containing 1): (TS28, knock-in reporter) PMID:24194600
- Ncoa4: (TS28, RT-PCR) PMID:20354146; (TS28, western) PMID:20354146
- Il33: (TS28, knock-in reporter) PMID:24194600
- Kdm1a: (TS28, RNA in situ); (TS26, RNA in situ); 3 more
- Micos13: (TS28, knock-in reporter) PMID:24194600
- Snai3: (TS25, RNA in situ)
- Wtip: (TS28, knock-in reporter) PMID:24194600
- Wnt6: (TS28, RNA in situ); (TS25, RNA in situ)
- Tbx2: (TS28, RNA in situ) PMID:22223620
- Mpzl1: (TS28, knock-in reporter) PMID:24194600
- Gnpda2: (TS28, knock-in reporter) PMID:24194600
- Rmp64: (TS28, knock-in reporter) PMID:24194600
- Pcdh18: (TS28, knock-in reporter) PMID:24194600
- Vti1a: (TS28, knock-in reporter) PMID:24194600
- Dcxr: (TS28, knock-in reporter) PMID:24194600
- Spink1: (TS28, knock-in reporter) PMID:18386042
- Chrna2: (TS28, RT-PCR)
- Tubb2b: (TS28, RT-PCR) PMID:26105993
- Ifng: (TS28, knock-in reporter) PMID:24194600
- Rabl6: (TS28, knock-in reporter) PMID:24194600
- Tmtc4 (transmembrane and tetratricopeptide repeat containing 4): (TS28, knock-in reporter) PMID:24194600
- Hoxd13 (homeobox D13): (TS25, RT-PCR) PMID:10210434; (TS28, RT-PCR) PMID:10210434; 1 more
- Spast: (TS28, knock-in reporter) PMID:24194600
- Gad2: (TS28, knock-in reporter) PMID:24194600
- Sst: (TS28, knock-in reporter) PMID:24194600
- Afap1l2: (TS28, knock-in reporter) PMID:24194600
- Zzef1 (zinc finger, ZZ-type with EF hand domain 1): (TS28, knock-in reporter) PMID:24194600
- Ilf3 (interleukin enhancer binding factor 3): (TS25, RNA in situ)
- P4hb: (TS28, knock-in reporter) PMID:24194600
- Ncoa1: (TS28, knock-in reporter) PMID:24194600
- Wnt5a: (TS25, RNA in situ)
- Itga3: (TS25, RNA in situ)
- Gpx1: (TS28, knock-in reporter) PMID:24194600
- Plpp6: (TS28, knock-in reporter) PMID:24194600
- Tgfbr1: (TS28, RT-PCR)
- Grb2 (growth factor receptor bound protein 2): (TS25, RNA in situ) PMID:7689150
- Actg2: (TS25, RNA in situ)
- Casp12: (TS28, RT-PCR); (TS28, knock-in reporter)
- Erap1: (TS28, RT-PCR)
- Wt1: (TS25, RNA in situ)
- Cul5: (TS28, knock-in reporter) PMID:24194600
- Rnf225: (TS28, knock-in reporter) PMID:24194600
- Ikzf5: (TS28, knock-in reporter) PMID:24194600
- Rgs2: (TS28, RT-PCR)
- Ube3c (ubiquitin protein ligase E3C): (TS28, knock-in reporter) PMID:24194600
- Arap1: (TS28, knock-in reporter) PMID:24194600
- Cacnb2: (TS28, knock-in reporter) PMID:24194600
- Peli1: (TS28, knock-in reporter) PMID:24194600
- Arhgef15: (TS28, knock-in reporter) PMID:24194600
- Rxfp1: (TS28, RT-PCR) PMID:15256493
- Gabpb1: (TS28, northern) PMID:15656975
- Clspn: (TS28, knock-in reporter) PMID:24194600
- Antkmt: (TS28, knock-in reporter) PMID:24194600
- Cpt1c: (TS28, knock-in reporter) PMID:24194600
- Krt7: (TS25, RNA in situ)
- Cops7a: (TS28, knock-in reporter) PMID:24194600
- Slc39a1: (TS28, northern) PMID:14525987; (TS28, RT-PCR) PMID:14525987
- Klf9: (TS28, knock-in reporter) PMID:24194600
- Phc3: (TS28, knock-in reporter) PMID:24194600
- Retsat: (TS28, knock-in reporter) PMID:24194600
- Dram1: (TS28, knock-in reporter) PMID:24194600
- D1Pas1: (TS28, knock-in reporter) PMID:24194600
- Scn11a: (TS28, RT-PCR)
- Krt5: (TS28, knock-in reporter) PMID:24194600
- Fjx1: (TS28, knock-in reporter) PMID:24194600
- Gjb3: (TS28, knock-in reporter) PMID:24194600
- Smug1: (TS25, RNA in situ) PMID:23920106; (TS28, RNA in situ) PMID:23920106
- C9orf72: (TS28, knock-in reporter) PMID:24194600
- Entpd1: (TS28, knock-in reporter) PMID:24194600
- Lmo4: (TS28, immunohistochemistry) PMID:15805422
- Mapkapk2: (TS28, RT-PCR)
- Wdr77: (TS25, RNA in situ)
- Wnt5b: (TS25, RNA in situ); (TS28, RNA in situ); 1 more
- Camta2: (TS28, knock-in reporter) PMID:24194600
- Myh14: (TS28, western) PMID:14594953
- Slc39a2 (solute carrier family 39 (zinc transporter), member 2): (TS28, RT-PCR) PMID:14525987
- Nudt14 (nudix hydrolase 14): (TS28, knock-in reporter) PMID:24194600
- Aoc1l1: (TS28, knock-in reporter) PMID:24194600
- Ypel3: (TS28, knock-in reporter) PMID:24194600
- Itga4: (TS25, RNA in situ)
- Slc25a25: (TS28, knock-in reporter) PMID:24194600
- Rnf187: (TS25, RNA in situ)
- Htr7: (TS28, RT-PCR)
- Twist2: (TS25, RNA in situ); (TS28, knock-in reporter) PMID:24194600; 1 more
- Sugt1 (SGT1, suppressor of G2 allele of SKP1 (S. cerevisiae)): (TS28, knock-in reporter) PMID:24194600
- Sacm1l: (TS28, knock-in reporter) PMID:24194600
- Avpr1b: (TS28, RT-PCR)
- Rp9: (TS28, knock-in reporter) PMID:24194600
- Pde1b: (TS28, RT-PCR)
- Ch25h: (TS28, knock-in reporter) PMID:24194600
- Sema5a: (TS28, RT-PCR)
- Rasd1: (TS28, knock-in reporter) PMID:24194600
- Gabrq: (TS28, RT-PCR)
- Fkbp5 (FK506 binding protein 5): (TS28, knock-in reporter) PMID:24194600
- Thbd: (TS28, knock-in reporter) PMID:24194600
- Dlg5: (TS28, knock-in reporter) PMID:24194600
- Dip2a: (TS28, knock-in reporter) PMID:26605542
- Ppm1g: (TS28, RT-PCR)
- Nfil3: (TS28, knock-in reporter) PMID:24194600
- Tdg: (TS28, RNA in situ) PMID:23920106; (TS25, RNA in situ) PMID:23920106
- Acsl5: (TS28, knock-in reporter) PMID:24194600
- Gpr151: (TS28, RT-PCR)
- Adcy3: (TS28, RT-PCR)
- Jazf1: (TS28, knock-in reporter) PMID:24194600
- Naip1: (TS28, RT-PCR)
- Ebf3: (TS25, RNA in situ)
- Gpr20: (TS28, knock-in reporter) PMID:24194600
- Cxcl12: (TS28, knock-in reporter) PMID:24194600
- Axl: (TS28, knock-in reporter); (TS28, RT-PCR)
- Mtmr2 (myotubularin related protein 2): (TS28, RT-PCR)
- Cck: (TS28, RT-PCR); (TS28, knock-in reporter) PMID:24194600
- Kit: (TS25, RNA in situ)
- Capn5: (TS28, RT-PCR)
- Tlr2: (TS28, RT-PCR)
- Adcy7: (TS28, RT-PCR)
- Frzb: (TS28, RT-PCR)
- Fam20c (FAM20C, golgi associated secretory pathway kinase): (TS28, knock-in reporter) PMID:24194600
- Adcy6: (TS28, knock-in reporter) PMID:24194600
- Ippk: (TS28, knock-in reporter) PMID:24194600
- Slc18a1: (TS28, RT-PCR)
- Rln3: (TS28, knock-in reporter) PMID:24194600
- Adamts4: (TS28, RT-PCR)
- Cdh1: (TS25, RNA in situ); (TS28, RNA in situ)
- Ranbp2: (TS28, knock-in reporter) PMID:24194600
- Cacna1c: (TS28, RT-PCR)
- Rspo4: (TS28, RNA in situ); (TS25, RNA in situ)
- Serpine2: (TS28, northern) PMID:8306878; (TS28, western) PMID:8306878
- Rspo1: (TS25, RNA in situ); (TS28, RNA in situ)
- R3hdm1: (TS28, knock-in reporter) PMID:24194600
- Psen1: (TS28, knock-in reporter) PMID:24194600
- Mtmr1: (TS28, RT-PCR)
- Slc2a2: (TS28, knock-in reporter) PMID:24194600
- Tmprss2: (TS25, RNA in situ)
- Thbs4: (TS28, RT-PCR)
- Socs1: (TS28, knock-in reporter) PMID:24194600
- Atp8a1: (TS28, RT-PCR)
- Inpp5e (inositol polyphosphate-5-phosphatase E): (TS28, knock-in reporter) PMID:24194600
- Tjp2: (TS27, RNA in situ)
- Grhl2: (TS25, RNA in situ)
- Kif2c: (TS28, knock-in reporter) PMID:24194600
- Slc52a3: (TS28, knock-in reporter) PMID:26976849; (TS28, western) PMID:26976849
- Tmed10: (TS28, knock-in reporter) PMID:24194600
- Fzd8: (TS28, RT-PCR)
- Wnt2b: (TS25, RNA in situ); (TS28, RNA in situ)
- Fth1: (TS28, knock-in reporter) PMID:24194600
- Slc6a11: (TS28, RT-PCR)
- Rgs4: (TS28, RT-PCR)
- Mif: (TS25, RNA in situ)
- Inf2: (TS28, knock-in reporter) PMID:24194600
- Wnt2: (TS28, RNA in situ); (TS25, RNA in situ)
- Elf3: (TS25, RNA in situ)
- Mat2a: (TS28, knock-in reporter) PMID:24194600
- Mrpl47: (TS28, knock-in reporter) PMID:24194600
- Fzd5: (TS28, knock-in reporter) PMID:24194600
- Chd2: (TS25, RNA in situ) PMID:23920106; (TS28, RNA in situ) PMID:23920106
- Adamts15: (TS28, knock-in reporter) PMID:24194600
- Penk: (TS28, knock-in reporter) PMID:24194600
- Ptch2: (TS28, RT-PCR)
- Axin2: (TS25, RNA in situ); (TS28, RNA in situ)
- Ap4e1: (TS28, knock-in reporter) PMID:24194600
- Sema6c: (TS28, RT-PCR)
- Septin5: (TS28, knock-in reporter) PMID:24194600
- Lif: (TS28, RNase protection) PMID:7689430
- Tmprss13: (TS28, RT-PCR)
- Casc3: (TS28, knock-in reporter) PMID:24194600
- Ppard: (TS28, RT-PCR); (TS28, knock-in reporter)
- Cd34: (TS25, RNA in situ)
- Synm: (TS28, knock-in reporter) PMID:24194600
- Gata2: (TS28, knock-in reporter) PMID:24194600; (TS25, RNA in situ)
- Tet1: (TS28, RNA in situ) PMID:23920106; (TS25, RNA in situ) PMID:23920106
- Ets1: (TS25, RNA in situ)
- Fzd1: (TS28, RT-PCR)
- Jag1: (TS25, RNA in situ)
- Popdc1: (TS28, knock-in reporter) PMID:24194600
- Hbq1a: (TS28, knock-in reporter) PMID:24194600
- Lmbr1l: (TS28, RT-PCR)
- Phf14: (TS28, northern) PMID:22730381
- Ccdc92: (TS28, knock-in reporter) PMID:24194600
- Faim2: (TS28, RT-PCR)
- Prr15l: (TS28, knock-in reporter) PMID:24194600
- Efemp1: (TS28, knock-in reporter) PMID:24194600
- Arglu1: (TS28, RT-PCR) PMID:30698747
- Pms2: (TS25, RNA in situ) PMID:23920106; (TS28, RNA in situ) PMID:23920106
- Avpr1a (arginine vasopressin receptor 1A): (TS28, RT-PCR)
- Phpt1: (TS28, knock-in reporter) PMID:24194600
- Actg1: (TS28, knock-in reporter) PMID:24194600
- Rln1 (relaxin 1): (TS28, knock-in reporter) PMID:24194600
- Asic4: (TS28, knock-in reporter) PMID:24194600
- Cxcr3 (C-X-C motif chemokine receptor 3): (TS28, RT-PCR)
- Ptn: (TS28, RT-PCR) PMID:9325176
- C1qtnf7: (TS28, knock-in reporter) PMID:24194600
- Cdk9: (TS28, knock-in reporter) PMID:24194600
- Acvrl1: (TS28, RT-PCR)
- Sox10: (TS25, RNA in situ)
- Tmem119: (TS28, knock-in reporter) PMID:24194600
- B3galt5: (TS28, RT-PCR)
- Atp12a: (TS28, knock-in reporter) PMID:24194600
- Katnal1: (TS28, RT-PCR) PMID:22654668
- Clu (clusterin): (TS28, northern) PMID:8354695
- Semg1: (TS28, knock-in reporter) PMID:24194600
- Adissp: (TS28, knock-in reporter) PMID:24194600
- Map7: (TS28, northern) PMID:9745708; (TS28, western) PMID:9745708
- Caskin2 (CASK-interacting protein 2): (TS28, knock-in reporter) PMID:24194600
- Ptger1: (TS28, RT-PCR)
- Zhx3: (TS28, knock-in reporter) PMID:24194600
- Ddt: (TS28, knock-in reporter) PMID:24194600
- Ubr2: (TS28, knock-in reporter) PMID:24194600
- Nin: (TS28, knock-in reporter) PMID:24194600
- Grik5 (glutamate receptor, ionotropic, kainate 5 (gamma 2)): (TS28, knock-in reporter); (TS28, RT-PCR)
- Hbb-bh2: (TS28, knock-in reporter) PMID:24194600
- Prpf18 (pre-mRNA processing factor 18): (TS28, knock-in reporter) PMID:24194600
- Castor1: (TS28, knock-in reporter) PMID:24194600
- Cilk1: (TS28, knock-in reporter) PMID:24194600
- Evi2b (ecotropic viral integration site 2b): (TS28, knock-in reporter) PMID:24194600
- Ptk2: (TS25, RNA in situ)
- Baz2a: (TS25, RNA in situ)
- Samd9l: (TS28, knock-in reporter) PMID:24194600
- Gal: (TS28, knock-in reporter) PMID:24194600
- Adipor2: (TS28, RT-PCR)
- Kdr: (TS25, RNA in situ)
- Eaf2 (ELL associated factor 2): (TS25, RNA in situ)
- Arih2: (TS28, knock-in reporter) PMID:24194600
- Pate2: (TS28, knock-in reporter) PMID:24194600
- Ccr6: (TS28, RT-PCR)
- Uchl1: (TS28, RT-PCR)
- Rarb (retinoic acid receptor, beta): (TS28, RNase protection) PMID:8388780
- Bdkrb1 (bradykinin receptor, beta 1): (TS28, RT-PCR)
- Lamtor1: (TS28, knock-in reporter) PMID:24194600
- Fndc3b: (TS28, knock-in reporter) PMID:24194600
- Grm3: (TS28, RT-PCR)
- Adam21: (TS28, RT-PCR)
- Gata5 (GATA binding protein 5): (TS28, knock-in reporter) PMID:24194600
- Adcyap1r1: (TS28, knock-in reporter) PMID:24194600
- Dvl2: (TS28, RNase protection) PMID:8887313
- Cfap68: (TS28, knock-in reporter) PMID:24194600
- Apobec1: (TS28, RNA in situ) PMID:23920106
- Mmp17: (TS28, knock-in reporter); (TS28, RT-PCR)
- Ppm1f: (TS28, RT-PCR)
- Pelo: (TS25, RNA in situ)
- Sgpl1: (TS28, knock-in reporter) PMID:24194600
- Tmem184b: (TS28, knock-in reporter) PMID:24194600
- Arhgef12 (Rho guanine nucleotide exchange factor 12): (TS28, knock-in reporter) PMID:24194600
- Pygo2: (TS28, knock-in reporter) PMID:24194600
- Acta2: (TS25, RNA in situ)
- Prss12: (TS28, RT-PCR)
- Cdc73: (TS28, western) PMID:18212049
- Snai1: (TS25, RNA in situ)
- Rassf8: (TS28, knock-in reporter) PMID:24194600
- Nr3c1: (TS28, RT-PCR) PMID:30698747
- Kcnk18: (TS28, knock-in reporter) PMID:24194600
- Dnase1l2 (deoxyribonuclease 1-like 2): (TS28, knock-in reporter) PMID:24194600
- Mbd4: (TS28, RNA in situ) PMID:23920106; (TS25, RNA in situ) PMID:23920106
- Ctdspl: (TS28, knock-in reporter) PMID:24194600
- Kremen1 (kringle containing transmembrane protein 1): (TS25, RNA in situ)
- Rac1: (TS25, RNA in situ)
- Col6a2: (TS28, knock-in reporter) PMID:24194600
- Wnt4: (TS28, RNA in situ)
- Slc6a9: (TS28, RT-PCR)
- Ckb: (TS28, knock-in reporter) PMID:24194600
- Unc119: (TS28, knock-in reporter) PMID:24194600
- Wnt9a: (TS28, RNA in situ); (TS25, RNA in situ)
- Dctn2 (dynactin 2): (TS28, knock-in reporter) PMID:24194600
- Atp13a2: (TS28, knock-in reporter) PMID:24194600
- Gabpa: (TS28, northern) PMID:15656975
- Adcy4: (TS28, RT-PCR)
- Tmem106b: (TS28, knock-in reporter) PMID:24194600
- Ccrl2: (TS28, RT-PCR)
- Dbn1: (TS28, knock-in reporter) PMID:24194600
- Myh9: (TS28, western) PMID:14594953
- Adamts5: (TS28, RT-PCR)
- Bmp2 (bone morphogenetic protein 2): (TS25, RNA in situ)
- Gjc1: (TS28, knock-in reporter) PMID:24194600
- Ccr1l1: (TS28, RT-PCR)
- Acvr1: (TS28, knock-in reporter) PMID:24194600
- B3gnt3 (UDP-GlcNAc:betaGal beta-1,3-N-acetylglucosaminyltransferase 3): (TS28, RT-PCR)
- Tbx3: (TS28, RNA in situ) PMID:22223620
- Dnmt1: (TS26, RNA in situ); (TS25, RNA in situ) PMID:23920106; 5 more
- Rarg: (TS28, RNase protection) PMID:8388780
- Sik1: (TS28, knock-in reporter) PMID:24194600
- Krit1: (TS28, knock-in reporter) PMID:24194600
- Tet3: (TS28, RNA in situ) PMID:23920106; (TS25, RNA in situ) PMID:23920106
- Fam20a: (TS28, knock-in reporter) PMID:24194600
- Grm7: (TS28, RT-PCR); (TS28, knock-in reporter)
- Ddit3: (TS28, knock-in reporter) PMID:24194600
- Ssbp2: (TS28, knock-in reporter) PMID:24194600
- Wnt16: (TS28, RNA in situ)
- Htr4 (5 hydroxytryptamine (serotonin) receptor 4): (TS28, RT-PCR)
- Ube2j1: (TS28, knock-in reporter) PMID:24194600
- Ikzf3: (TS28, knock-in reporter) PMID:24194600
- Oxtr: (TS28, knock-in reporter) PMID:24194600
- Epn3: (TS28, knock-in reporter) PMID:24194600
- Dpp9: (TS28, knock-in reporter) PMID:24194600
- Araf (Araf proto-oncogene, serine/threonine kinase): (TS28, northern) PMID:1690378
- Baiap2: (TS28, knock-in reporter) PMID:24194600
- Cd24a: (TS25, RNA in situ); (TS28, RNA in situ)
- Gpr6: (TS28, RT-PCR)
- Nampt: (TS28, knock-in reporter) PMID:24194600
- Rxfp2: (TS28, RT-PCR) PMID:15256493
- Atrn (attractin): (TS28, knock-in reporter) PMID:24194600
- Il6ra: (TS28, knock-in reporter) PMID:24194600
- Ccdc88c: (TS28, knock-in reporter) PMID:24194600
- Esrrg (estrogen-related receptor gamma): (TS28, RT-PCR); (TS25, RNA in situ)
- Tpp1: (TS28, RT-PCR)
- Wnt3a: (TS28, RNA in situ); (TS25, RNA in situ)
- Prelp: (TS28, knock-in reporter) PMID:24194600
- Crabp1: (TS25, RNA in situ)
- Gria4: (TS28, RT-PCR)
- Ankfy1: (TS28, knock-in reporter) PMID:24194600
- Cox15: (TS28, knock-in reporter) PMID:24194600
- Adipor1: (TS28, RT-PCR)
- Mmp16: (TS28, RT-PCR)
- Snai2: (TS28, knock-in reporter) PMID:24194600; (TS25, RNA in situ)
- Ace: (TS28, knock-in reporter) PMID:24194600
- Apobec2: (TS25, RNA in situ) PMID:23920106; (TS28, RNA in situ) PMID:23920106
- S100a6: (TS28, knock-in reporter) PMID:24194600
- B3gnt7: (TS28, knock-in reporter) PMID:24194600
- Raf1: (TS28, northern) PMID:1690378
- Rufy3: (TS28, knock-in reporter) PMID:24194600
- Cyren: (TS28, knock-in reporter) PMID:24194600
- Aplnr: (TS28, knock-in reporter) PMID:24194600
- Pcgf2: (TS28, knock-in reporter) PMID:24194600
- B2m: (TS28, knock-in reporter) PMID:24194600
- Rest: (TS28, knock-in reporter) PMID:24194600
- Twsg1: (TS28, RT-PCR)
- Pdgfrb (platelet derived growth factor receptor, beta polypeptide): (TS25, RNA in situ)
- Izumo1r: (TS28, knock-in reporter) PMID:24194600
- Wnt11: (TS25, RNA in situ)
- Fzd4: (TS28, knock-in reporter) PMID:24194600
- Nxn: (TS28, knock-in reporter) PMID:24194600
- Ror2: (TS25, RNA in situ)
- Bacc1: (TS28, knock-in reporter) PMID:24194600
- Crbn: (TS28, knock-in reporter) PMID:24194600
- Sfrp1: (TS28, western) PMID:18371946
- Fzd2: (TS28, knock-in reporter) PMID:24194600
- Fosb: (TS28, knock-in reporter) PMID:24194600
- Slc9a6: (TS28, RT-PCR)
- Ube2g1: (TS28, knock-in reporter) PMID:24194600
- Ar: (TS28, western) PMID:24105479; (TS25, RNA in situ) PMID:9533962
- Mettl28: (TS28, knock-in reporter) PMID:24194600
- Atf6b: (TS28, knock-in reporter) PMID:24194600
- Mbd2: (TS26, RNA in situ); (TS25, RNA in situ) PMID:23920106; 3 more
- Herpud2: (TS28, knock-in reporter) PMID:24194600
- Chst3: (TS28, RT-PCR)
- Uts2: (TS28, knock-in reporter) PMID:24194600
- Sumo1: (TS28, knock-in reporter) PMID:24194600
- Tst: (TS28, knock-in reporter) PMID:24194600
- Fnta: (TS28, knock-in reporter) PMID:24194600
- Msh2: (TS25, RNA in situ) PMID:23920106; (TS28, RNA in situ) PMID:23920106
- Eps8l1 (EPS8 signaling adaptor L1): (TS28, knock-in reporter) PMID:24194600
- Fgf10: (TS25, RNA in situ)
- Slc39a3: (TS28, northern) PMID:14525987
- Adgre5 (adhesion G protein-coupled receptor E5): (TS28, RT-PCR)
- Atp6v0a4: (TS28, knock-in reporter) PMID:24194600
- Mlh1: (TS28, RNA in situ) PMID:23920106; (TS25, RNA in situ) PMID:23920106
- Mims2: (TS28, knock-in reporter) PMID:24194600
- Rara: (TS28, RNase protection) PMID:8388780
- Gabrp: (TS28, RT-PCR)
- Tyms: (TS28, knock-in reporter) PMID:24194600
- Fzd6: (TS28, RT-PCR)
- Notch3: (TS28, knock-in reporter) PMID:24194600
- Myh10: (TS28, western) PMID:14594953
- Stc1: (TS28, northern) PMID:9794484
- Fgf7: (TS24, RNA in situ) PMID:7655084
- Galnt17: (TS28, knock-in reporter) PMID:24194600
- Ceacam10: (TS28, western) PMID:15901639; (TS28, northern) PMID:15901639
- Srd5a2: (TS28, RNA in situ); (TS25, RNA in situ)
- Ung: (TS28, RNA in situ) PMID:23920106; (TS25, RNA in situ) PMID:23920106
- Ang (angiogenin, ribonuclease, RNase A family, 5): (TS28, knock-in reporter) PMID:24194600
- Plcb4: (TS28, knock-in reporter) PMID:24194600
- Krt20: (TS25, RNA in situ)
- Snx27: (TS28, knock-in reporter) PMID:24194600
- Rgs5: (TS25, RNA in situ); (TS28, RT-PCR)
- Tet2: (TS25, RNA in situ) PMID:23920106; (TS28, RNA in situ) PMID:23920106
- Wif1: (TS25, RNA in situ) PMID:23087175; (TS25, RNA in situ); 3 more
- Mcam: (TS28, knock-in reporter) PMID:24194600
- Dnmt3a: (TS25, RNA in situ) PMID:23920106; (TS25, RNA in situ); 5 more
- Gsk3b: (TS28, RT-PCR)
- Get1: (TS28, knock-in reporter) PMID:24194600
- Fgf9: (TS25, RNA in situ)
- Itga6: (TS25, RNA in situ)
- Psmf1: (TS28, knock-in reporter) PMID:24194600
- Lrp5: (TS28, RNA in situ); (TS25, RNA in situ); 1 more
- Serpinb6a: (TS28, northern) PMID:16175637
- Bmi1 (Bmi1 proto-oncogene, polycomb ring finger): (TS28, knock-in reporter) PMID:24194600; (TS25, RNA in situ)
- Gabbr1: (TS28, RT-PCR); (TS28, knock-in reporter)
- N4bp3: (TS28, knock-in reporter) PMID:24194600
- C3ar1: (TS28, knock-in reporter) PMID:24194600
- Dact1: (TS28, RT-PCR) PMID:24681206
- Cd248: (TS28, knock-in reporter) PMID:24194600
- Tmub2: (TS28, knock-in reporter) PMID:24194600
- Gas6: (TS28, knock-in reporter) PMID:24194600
- Ddr2: (TS25, RNA in situ)
- Scn9a: (TS28, RT-PCR)
- Lats2: (TS28, RT-PCR)

Further genes annotated to more specific terms (11):
Lrp6, Zeb2, Psap, Ctnnb1, Sema3c, Foxa1, Tspo, Baalc, Qsox1, Trp63, Pcdh1
